# abnormal protein localization to medial cortex, with protein distributed in cell cortex, during vegetative growth

Organism: Schizosaccharomyces pombe
Source: PomBase single-locus phenotype annotations

A cell phenotype observed in the vegetative growth phase of the life cycle in which the localization of a protein to the medial cortex of a cell is abnormal, and some of the protein is detected distributed throughout the cell cortex. There may be little or no protein detected at the medial cortex.

Genes whose perturbation gives this phenotype (1):
- cdc15 (F-BAR domain protein Cdc15): cdc15-22A (amino_acid_mutation, Not assayed or wild type, microscopy) PMID:32101481

Further genes annotated to more specific terms (6):
plo1, tea1, mid1, tea4, pom1, scd1

Identifier: FYPO:0007405
Synonyms: abnormal protein localisation to medial cortex, with protein distributed in cell cortex, during vegetative growth; abnormal protein localization to medial ring, with protein distributed in cell cortex, during vegetative growth
Parent terms: is a abnormal protein localization to medial cortex during vegetative growth; is a mislocalized protein during vegetative growth
Child terms with annotated genes: decreased protein localization to medial cortex, with protein distributed in cell cortex, during vegetative growth (6)
